# U5 snRNA binding

Organism: Xenopus laevis
Source: Gene Ontology annotations
Aspect: molecular function
Evidence codes: IEA electronic annotation

Binding to a U5 small nuclear RNA (U5 snRNA).

Genes annotated directly (1):
- prpf8.S (pre-mRNA processing factor 8 S homeolog): enables, IEA

Identifier: GO:0030623
Parent terms: is a snRNA binding
